early distal tubule of capillary loop nephron
Mus musculus, Alliance of Genome Resources curated wild-type expression

Identifier: EMAPA:31511
Parent terms: part of cortical early distal tubule; part of cortical renal tubule of capillary loop nephron group
Aspect: anatomical structure

Genes expressed here (38):
- Aadac (arylacetamide deacetylase): (TS23, RNA in situ)
- Acaa1b (acetyl-Coenzyme A acyltransferase 1B): (TS23, RNA in situ)
- Aqp11 (aquaporin 11): (TS23, RNA in situ)
- Ccdc86 (coiled-coil domain containing 86): (TS23, RNA in situ)
- Ccnd1 (cyclin D1): (TS23, RNA in situ)
- Cgref1 (cell growth regulator with EF hand domain 1): (TS23, RNA in situ)
- Cideb (cell death-inducing DNA fragmentation factor, alpha subunit-like effector B): (TS23, RNA in situ)
- Cldn8 (claudin 8): (TS23, RNA in situ)
- Cpb2 (carboxypeptidase B2): (TS23, RNA in situ)
- Elavl1 (ELAV like RNA binding protein 1): (TS23, RNA in situ)
- Emx2 (empty spiracles homeobox 2): (TS23, RNA in situ)
- Gm3134 (predicted gene 3134): (TS23, RNA in situ)
- Gpd1 (glycerol-3-phosphate dehydrogenase 1 (soluble)): (TS23, RNA in situ)
- Gpr176 (G protein-coupled receptor 176): (TS23, RNA in situ)
- Hdc (histidine decarboxylase): (TS23, RNA in situ)
- Hnf1b (HNF1 homeobox B): (TS23, RNA in situ)
- Hnf4a (hepatic nuclear factor 4, alpha): (TS23, RNA in situ)
- Hoxa10 (homeobox A10): (TS23, RNA in situ)
- Id2 (inhibitor of DNA binding 2): (TS23, RNA in situ)
- Jag1 (jagged 1): (TS23, RNA in situ)
- Lhx1 (LIM homeobox protein 1): (TS23, RNA in situ)
- Ltbp1 (latent transforming growth factor beta binding protein 1): (TS23, RNA in situ)
- Me3 (malic enzyme 3, NADP(+)-dependent, mitochondrial): (TS23, RNA in situ)
- Mxi1 (MAX interactor 1, dimerization protein): (TS23, RNA in situ)
- Myc (Myc proto-oncogene, bHLH transcription factor): (TS23, RNA in situ)
- Myo15b (myosin XVB): (TS23, RNA in situ)
- Osr2 (odd-skipped related 2): (TS23, RNA in situ)
- Pou3f3 (POU domain, class 3, transcription factor 3): (TS23, RNA in situ)
- S100g (S100 calcium binding protein G): (TS23, RNA in situ)
- Sall1 (spalt like transcription factor 1): (TS23, RNA in situ)
- Sema5a (sema domain, seven thrombospondin repeats (type 1 and type 1-like), transmembrane domain (TM) and short cytoplasmic domain, (semaphorin) 5A): (TS23, RNA in situ)
- Slc6a13 (solute carrier family 6 (neurotransmitter transporter, GABA), member 13): (TS23, RNA in situ)
- Susd2 (sushi domain containing 2): (TS23, RNA in situ)
- Susd3 (sushi domain containing 3): (TS23, RNA in situ)
- Tfap2b (transcription factor AP-2 beta): (TS23, RNA in situ)
- Ttc36 (tetratricopeptide repeat domain 36): (TS23, RNA in situ)
- Unc5cl (unc-5 family C-terminal like): (TS23, RNA in situ)
- Wfdc2 (WAP four-disulfide core domain 2): (TS23, RNA in situ)
